Neurobehavioral Manifestations
Homo sapiens, Rat Genome Database disease ontology annotations

Signs and symptoms of higher cortical dysfunction caused by organic conditions. These include certain behavioral alterations and impairments of skills involved in the acquisition, processing, and utilization of knowledge or information.

Identifier: DOID:9002320
Synonyms: cognitive manifestation; Cognitive Manifestations; Cognitive Symptom; Cognitive Symptoms; Neurobehavioral Manifestation; neurobehavioral signs and symptoms
Parent terms: is a Neurologic Manifestations
Child terms with annotated genes: intellectual disability (1825); communication disorder (501); Confusion (37); Consciousness Disorders (85); Perceptual Disorders (112); Anhedonia (3); Memory Disorders (294); Psychomotor Disorders (103); Lethargy (29); Catatonia (2)
Further genes annotated only to more specific terms: 2165
Evidence codes: EXP inferred from experiment; ISO sequence orthology

Genes annotated directly (21):
- FXN (frataxin): EXP from CTD PMID:26954031
- SELP (selectin P): EXP from CTD PMID:25451969
- TPH2 (tryptophan hydroxylase 2): ISO PMID:26747301
- NGF (nerve growth factor): EXP from CTD PMID:22666365
- CHRNA7 (cholinergic receptor nicotinic alpha 7 subunit): EXP from CTD PMID:19898479
- MAGI2 (membrane associated guanylate kinase, WW and PDZ domain containing 2): EXP from CTD PMID:25653350
- NPY (neuropeptide Y): EXP from CTD PMID:32956829
- NMNAT1 (nicotinamide nucleotide adenylyltransferase 1): EXP from CTD PMID:27822499
- CCK (cholecystokinin): EXP from CTD PMID:27565679
- NOS1 (nitric oxide synthase 1): EXP from CTD PMID:25511929
- ZEB2 (zinc finger E-box binding homeobox 2): treatment, ISO PMID:34334113
- APOE (apolipoprotein E): EXP from CTD PMID:32057829
- NTN1 (netrin 1): EXP from CTD PMID:29162556
- FKBP5 (FKBP prolyl isomerase 5): EXP from CTD PMID:25115650
- UBE4B (ubiquitination factor E4B): EXP from CTD PMID:27822499
- MT3 (metallothionein 3): ISO PMID:19799968
- AGT (angiotensinogen): EXP from CTD PMID:26954031
- EPB41 (erythrocyte membrane protein band 4.1): ISO PMID:9822582
- SNCA (synuclein alpha): EXP from CTD PMID:32278788
- MIR9-1 (microRNA 9-1): EXP from CTD PMID:22253472
- RAI1 (retinoic acid induced 1): EXP from CTD PMID:19116176
